# Malpighian_tubule

Organism: Homo sapiens
Source: Enrichr library Jensen TISSUES
Set type: genes or proteins expressed in a tissue or cell type
Resource: http://tissues.jensenlab.org/

Genes (18):
- CPA2 (carboxypeptidase A2)
- MOCS2 (molybdenum cofactor synthesis 2)
- CALCA (calcitonin related polypeptide alpha)
- ATP11A (ATPase phospholipid transporting 11A)
- SLC9A8 (solute carrier family 9 member A8)
- ATP6V1G3 (ATPase H+ transporting V1 subunit G3)
- HTR7 (5-hydroxytryptamine receptor 7)
- ROMO1 (reactive oxygen species modulator 1)
- CUX1 (cut like homeobox 1)
- XK (X-linked Kx blood group antigen, Kell and VPS13A binding protein)
- ATP6V1G2 (ATPase H+ transporting V1 subunit G2)
- PAPLN (papilin, proteoglycan like sulfated glycoprotein)
- TMEM38A (transmembrane protein 38A)
- CRH (corticotropin releasing hormone)
- ATP6V1G1 (ATPase H+ transporting V1 subunit G1)
- NPS (neuropeptide S)
- LGALS4 (galectin 4)
- PHYKPL (5-phosphohydroxy-L-lysine phospho-lyase)
